PD180043
Homo sapiens, Probes & Drugs

Targets (4):
- PPO1: biochemical pActivity 7.06
- PPO2: biochemical pActivity 7.06
- PPO3: biochemical pActivity 7.06
- PPO4: biochemical pActivity 7.06
